IDH-wildtype glioblastoma
Homo sapiens, Rat Genome Database disease ontology annotations

A glioblastoma that is characterized by high cellularity, high mitotic activity, necrosis or microvascular proliferation and that lacks mutations in IDH genes.

Identifier: DOID:0080878
Parent terms: is a glioblastoma
Evidence codes: IAGP association of genotype and phenotype

Genes annotated directly (5):
- BCOR (BCL6 corepressor): IAGP from ClinVar PMID:24705251; IAGP from ClinVar PMID:27993330
- NOTCH1 (notch receptor 1): IAGP from ClinVar PMID:22006338; IAGP from ClinVar PMID:27993330
- PIK3CA (phosphatidylinositol-4,5-bisphosphate 3-kinase catalytic subunit alpha): IAGP from ClinVar PMID:15016963
- SUZ12 (SUZ12 polycomb repressive complex 2 subunit): IAGP from ClinVar PMID:15225548
- TERT (telomerase reverse transcriptase): IAGP from ClinVar PMID:23348503
